Organism: Homo sapiens
Source: Harmonizome dataset GeneRIF Biological Term Annotations
Set type: biological term
Association: gene-biological term associations from literature-supported statements describing functions of genes
Measurement: association by literature curation

Genes (3):
- MARCHF1 (membrane associated ring-CH-type finger 1)
- TNFRSF10A (TNF receptor superfamily member 10a)
- MARCHF8 (membrane associated ring-CH-type finger 8)

Gene list: march8
membrane-associated ring finger (C3HC4) 8, E3 ubiquitin protein ligase. MARCH8 is a member of the MARCH family of membrane-bound E3 ubiquitin ligases (EC 6.3.2.19). MARCH enzymes add ubiquitin (see MIM 191339) to target lysines in substrate proteins, thereby signaling their vesicular transport between membrane compartments. MARCH8 induces the internalization of several membrane glycoproteins (Goto et al., 2003 [PubMed 12582153]; Bartee et al., 2004 [PubMed 14722266]).[supplied by OMIM, Apr 2010] (NCBI Entrez Gene Database, 220972)
